Transcription factor: ZNF510 (zinc finger protein 510)
Species: Homo sapiens
Database: ChEA3 tissue library, colon
Content: genes co-expressed with the factor in samples of this tissue

Co-expressed genes (300):
MATR3 ZFP1 MIS18BP1 PLEKHA8 CENPE NBAS EXOC5 USP1 PCM1 TRIM33 SMARCAD1 RABEP1 ZNF12 TNPO1 RBAK ICE1 FANCM MAP3K4 USP47 TRIM23 UBR1 CHML RIF1 RBM27 ZMYM1
RLIM RMP64 RANBP2 APPL1 CEP192 TFAM ZNF148 SBNO1 CAND1 ZZZ3 TTC21B CENPF ZNF644 NUP133 PHIP TOPBP1 SP3 MSH2 REST RFC1 IPO7 SLF1 DDX50 MLH3 AHCTF1
BBX RC3H2 NUP205 TPR ASPM KLHL23 KIAA1143 LRRC58 MSH3 DNA2 WAPL NEDD1 MAN1A2 PPP6R3 WRN ZNF451 RHOT1 CHD8 DNM1L HECTD1 AK3P3 OPA1 CEBPZ EIF4B PDS5A
TRAPPC11 LRPPRC MIOS FAM185BP EML5 VPS50 BDP1 PHF14 DHX40 CCSAP NUP98 SNRNP48 UBA6 KNL1 SMAD5 ALKBH8 WASHC4 ERCC6L2 PHF3 MINDY2 ZNF184 TXNRD3 DESI2 ZNF770 SCML2
SP4 FBXO28 VWA8 GPR180 BARD1 ZNF670 CCDC138 SPAST RYK ZNF286A MASTL SAXO6 CHD6 STAG1 ARL5A DCLRE1A ZNF146 BCLAF1 ZBTB41 THOC1 ATP11C CAMSAP1 TTC3 COPS2 UBE3C
HNRNPR GAS2L3 TOP2A VPS41 NAA35 ASNSD1 RRAGB RNF169 DEK WDHD1 SUZ12 C4orf46 LANCL1 SAMTOR POLR2M TPP2 ASCC3 AASDH RLF SETD3 MIB1 PPP4R2 KIF11 CWF19L2 CKAP5
CSDE1 XPO1 SMC3 NUCKS1 LSM11 TASOR2 SPIN1 ZFYVE9 TOP2B RAPGEF6 PHKA1 RCBTB1 ARHGAP5 AGGF1 ANKIB1 TNPO3 VMA21 ZNF398 CEP97 MBLAC2 G2E3 USP25 GTF3C3 RAD50 NUP160
ZNF800 ATR AQR DLGAP5 NKAPD1 ZNF236 MNAT1 RPRD1A TRIM37 TDRD3 PTAR1 H1-4 LRP6 TOPORS POGK XPOT GAPVD1 ANAPC1 ZFX NEMP1 ZNF484 ABCB7 CFAP97 ALMS1 DCTN4
MARCHF7 SMARCA5 NEMF CKAP2 IPO5 GALNT11 HBS1L ZBTB35 CDC40 CHM CUL5 KIDINS220 AC073850.6 INVS OBI1 LTN1 ATRX FOCAD MAP4K3 RP11-496I2.5 OSBPL8 ATF2 DDX21 RO60 MSANTD4
POT1 PLLP CEP120 CASTOR2 SENP1 SLC39A9 TMX2P1 BRD7 UBXN7 LMBR1 BAG5 KLHL42 CEP57 MATCAP2 ZFP62 ARPP19 AL109923.1 TOMM70 CEP350 ZNF443 PMS2 ETAA1 VN1R108P TGS1 MFAP3
PALB2 FKTN RAB3GAP2 H2BC9 SASS6 NCBP1 PGM2 PIK3C2A TMPO NUDT21 TTK ZNF749 VRK1 ZNF680 GTF2I REV1 CDCA7L PALS2 LARP4 MORC3 ATAD5 AC096949.1 USP37 UTP20 GATC
CDCA2 ZMYM4 FANCB SRPK2 NAA30 BAZ1B FAF1 SLF2 AK4P3 CBFB RB1CC1 TNKS MED13 FAM185A BMI1 HEATR1 H2AC20 PARD3 SELENOI TMED8 STOX1 NSD1 SNX25 SUV39H2 POLR1F
